Curated Gene Ontology annotations of one organism
Evidence codes: ISS sequence or structural similarity

host cell cytoplasm (cellular component, GO:0030430)
- PA (Protein PA-X): located in, ISS

host cell nucleus (cellular component, GO:0042025)
- PA: located in, ISS

Organism: Influenza A virus (A/Wyoming/03/2003(H3N2))
